# distal arthrogryposis type 2B1

Organism: Homo sapiens
Source: Rat Genome Database disease ontology annotations
Evidence codes: IAGP association of genotype and phenotype

A distal arthrogryposis type 2B that has material basis in heterozygous mutation in the TNNI2 gene on chromosome 11p15.5.

Genes annotated directly (3):
- MYH3 (myosin heavy chain 3): IAGP from ClinVar; IAGP from ClinVar PMID:16642020; IAGP from ClinVar PMID:17576681; 4 more
- TNNI2 (troponin I2, fast skeletal type): IAGP from ClinVar; IAGP from OMIM; IAGP from ClinVar PMID:12592607; 3 more
- TNNT3 (troponin T3, fast skeletal type): IAGP from ClinVar; IAGP from ClinVar PMID:25741868; IAGP from ClinVar PMID:28492532

Identifier: DOID:0111600
Synonyms: DA2B1; TNNI2-related condition
Parent terms: is a autosomal dominant disease; is a distal arthrogryposis type 2B
